Organism: Homo sapiens
Source: ChEA3 tissue library, urinary
Content: genes co-expressed with the factor in samples of this tissue

Co-expressed genes (300):
DLX2 CDC7 SLAIN1 PARP1 CDC25A DHFR EN2 NKRF EXO1 RFC5 BCOR DIS3 CTPS1 SLC6A15 NCAPD3 NKX2-5 SCML2 DLX1 PAX3 NEUROG2 GATA4 HOXD13 TCOF1 TXLNG DPYSL5
SLC35F1 RNF40 RBBP7 FOXG1 NUP205 MDC1 BLM IGF2BP1 RAD54L YARS1 MCM2 ZNF689 GBX1 IGLVIVOR22-1 HEY1 MTHFD1 AGK DTL BORA UBE2O CDC45 LIN9 NPAS1 SSRP1 SP9
SMOC1 NUP133 CDCA7 MCM6 AMOT POLA2 RADX RAC3 CHAF1A MCM10 NVL NKX3-2 TARS2 LBX1 FBXO5 AHRR LINC02693 RCC1 MZT1 SMC1A CDT1 NUP62CL HSF2 PM20D2 SIMC1
DEAF1 CDK16 PRC1 ENTREP3 LHX8 SERBP1 USP1 DEPDC1 PAICS BARHL2 PPM1E INTS7 CCDC28A-AS1 ARHGDIG CKAP2 SPRTN WASF1 DNMT1 DHX30 NCAPH KCNB2 TIPIN RPA2 CRYGD SASS6
DLX4 CTD-2228K2.1 RNF138 NOP14 POLR3A PPP5C MCM4 BRD2 NT5C3B TOPBP1 PLS3 LHX2 RRM1 SCML1 SETD1A SIX1 TAF4B FANCI HBS1L CDX2 WDR3 NUP188 MRPL37 KATNA1 ORC1
ADAM11 MCM3 USP39 CSNK1E EBF3 EME1 TIMELESS RFC2 AARS2 ZNF768 VGLL2 FOXRED2 KHSRP PCGF6 NCAPG TAF5 POLE TICRR ESPL1 POLE3 WRAP73 TRIM9 DDX20 RPS4X TRAP1
SLIT2 PRMT5 PAX6 PIP5K1A GREB1L PDCD2 RACK1 LBR KPNB1 MYBL2 SLC35B4 CSPG5 POLR1B GLO1 RP6-24A23.6 NPTX1 IARS1 LTV1 PRDM13 GOLGA8T HPRT1 SNRPA1 ATF4 PFAS DDX12P
TARS1 ELP1 POLA1 HAND1 ZWINT BRSK2 NONO CHD1L GNL2 SFXN1 CCT3 ISL2 DIRAS1 KCNC1 ELOVL4 TTK EEF2 SUPT16H MAD2L1 RPRD1A CAND2 LRCH2 CEP85 CCDC140 PRIM1
RIOK1 NCAPG2 ALX4 EXOSC10 FIGNL1 GOLGA8CP TAF5L NCR3LG1 DCLRE1B DCLRE1A LIN28B SPEN GMNN INCENP COIL EPRS1 TFAM NAT10 PHGDH PPP1R8 GEMIN4 SF3A3 C1QBP ZNF887P EFTUD2
RP11-251G23.2 UTP14A KIF11 CCDC117 PRRT4 NDC1 ANKRD19P MCMBP SKP2 ELOVL2 CDC6 DASS-161H22.6 PDXP ENTR1 MAZ GINS2 NOL11 EEF1G RBM26 TRIP13 MCM7 RADIL KRI1 RPF2 CDC23
GTPBP3 PA2G4 COPS3 CKAP5 ITPRIPL1 ABCF2 AIRIM YTHDF2 NEMP1 CKB TIMM8A INTS14 SUSD5 FANCD2 NOLC1 PHKA1 CIAO1 BIRC5 RPL7P50 KIF7 TEX36 XPO5 DDX21 PRPF38A NCAPD2
SYCP2L HROB EZH2 PPA1 TCP1 SMC3 DARS2 ZBTB33 RAET1K CENPV HIRIP3 AUNIP PCMT1 PUSL1 FAM216A IQCB1 MAP7D3 OBI1 MPI HLTF SF3B3 IFT56 DHX40P1 RP11-22B23.1 FARSB

Transcription factor: POU4F1 (POU class 4 homeobox 1)
